GO term: protein phosphatase type 2A complex
Species: Arabidopsis thaliana
Database: Gene Ontology annotations
Description: A protein complex that has protein serine/threonine phosphatase activity that is polycation-stimulated (PCS), being directly stimulated by protamine, polylysine, or histone H1; it constitutes a subclass of several enzymes activated by different histones and polylysine, and consists of catalytic, scaffolding, and regulatory subunits. The catalytic and scaffolding subunits form the core enzyme, and the holoenzyme also includes the regulatory subunit.
Identifier: GO:0000159
Synonyms: PP2A complex
Parent terms: is a protein serine/threonine phosphatase complex
Aspect: cellular component
Evidence codes: IBA biological aspect of ancestor; IEA electronic annotation; ISS sequence or structural similarity; TAS traceable author statement

Genes annotated directly (7):
- ATB BETA (Protein phosphatase 2A, regulatory subunit PR55): part of, IEA; IBA; ISS PMID:8756607
- ATB' ALPHA (Protein phosphatase 2A regulatory B subunit family protein): part of, IEA; ISS PMID:9128737
- B ALPHA (protein phosphatase 2A 55 kDa regulatory subunit B alpha isoform): part of, IEA; IBA
- FYPP3 (flower-specific, phytochrome-associated protein phosphatase 3): part of, TAS PMID:12468726
- PP2A-4 (protein phosphatase 2A-4): part of, TAS PMID:7948902
- PP2AA3 (protein phosphatase 2A subunit A3): part of, TAS PMID:7811971; IBA
- RCN1 (ARM repeat superfamily protein): part of, TAS PMID:8641277; IBA

Genes annotated directly: part of, IBA (6):
- AT1G03960 (Calcium-binding EF hand family protein)
- AT5G28850 (Calcium-binding EF-hand family protein)
- PP2AA2 (protein phosphatase 2A subunit A2)
- AT5G28900 (Calcium-binding EF-hand family protein)
- AT1G54450 (Calcium-binding EF-hand family protein)
- AT5G44090 (Calcium-binding EF-hand family protein)

Genes annotated directly: part of, IEA (9):
AT1G13460, AT1G48870, AT3G21650, AT3G26020, AT3G54930, AT5G25510, ATB' BETA, ATB' DELTA, ATB' GAMMA
